Organism: Homo sapiens
Source: Enrichr library UK Biobank GWAS v1
Set type: genes mapped to variants associated with a trait
Resource: https://www.ukbiobank.ac.uk/tag/gwas/

Genes (9):
NKX2-4, EFEMP1, SNAP91, SNX7, GRIK2, PRDM11, HEY2, RP1, LINC02914

Set: Diseases of the nervous system VI NERVOUS
